# inositol trisphosphate metabolic process

Organism: Rattus norvegicus
Source: Gene Ontology annotations
Aspect: biological process
Evidence codes: IDA direct assay; IEA electronic annotation; ISO sequence orthology; ISS sequence or structural similarity

The chemical reactions and pathways involving myo-inositol phosphate, 1,2,3,4,5,6-cyclohexanehexol, with three phosphate groups attached.

Genes annotated directly (8):
- Inppl1 (inositol polyphosphate phosphatase-like 1): involved in, IDA PMID:12933696
- Ipmk (inositol polyphosphate multikinase): involved in, ISO
- Itpk1 (inositol-tetrakisphosphate 1-kinase): involved in, IEA
- Itpkb (inositol-trisphosphate 3-kinase B): involved in, ISS; IEA; ISO
- Plcb1 (phospholipase C beta 1): involved in, IDA PMID:8387502; IEA
- Plcb3 (phospholipase C beta 3): involved in, IDA PMID:8387502; IEA
- Plcg1 (phospholipase C, gamma 1): involved in, IDA PMID:7812955
- Synj1 (synaptojanin 1): involved in, IDA PMID:8552192

Further genes annotated to more specific terms (3):
- Plcg2 (phospholipase C, gamma 2)
- Scp2 (sterol carrier protein 2)
- Ptafr (platelet-activating factor receptor)

Identifier: GO:0032957
Synonyms: inositol trisphosphate metabolism; IP3 metabolic process; IP3 metabolism
Parent terms: is a inositol phosphate metabolic process
Child terms with annotated genes: inositol trisphosphate biosynthetic process (4)
